# hsa-miR-548b-3p

Organism: Homo sapiens
Source: Harmonizome dataset TargetScan Predicted Conserved microRNA Targets
Set type: microRNA
Association: target gene-microRNA associations predicted using conserved miRNA seed sequences
Measurement: association by computational motif search

Genes (263):
AARD FBXO30 CHORDC1 MTA2 PBDC1 SUN2 RNF44 LMO7 ZDHHC21 ATP2B4 MS4A2 PGGT1B DCAF10 EPHB4 USP12 FGL2 BZW1 DOCK1 ARK2C USP34 MATR3 NEDD9 NAA20 CPNE5 FAM181B
C1orf185 ARPC2 RPL14 DENND4B PIK3C2B FGF9 PDXDC1 EPS15 SDAD1 VXN CADPS2 ARK2N NSFL1C SALL2 NAMPT CBX5 SS18L1 BRINP2 TRIQK CDC27 EPN2 TAF4 CACHD1 PTGS1 TXNIP
NCBP3 LRP1B NPAS3 CPEB2 XPO7 FNDC4 CUL4B HOXC4 LANCL2 RBMS1 YWHAE SEC22A UBR5 ZMYM2 NAP1L1 ACTR10 SLC12A5 CDKL2 PCDH19 RET EFHC1 FCHO2 DLGAP2 CAP1 PFKFB2
POLR1G POU4F2 ZNF541 PSMB2 LATS2 HMGB1 SLC39A10 EPC2 TRIM39 PHF21A CHRDL1 YIPF1 CIRBP PSMD7 ENC1 EYA4 TOM1L2 RBM26 ADAM10 IPO5 SIRAL1 FAM120A EFNB2 ADAMTS15 ZNF655
REST RPL27A PBX2 COPS2 WDR33 RTL3 SIN3A NMNAT2 ZRANB1 PLEKHA5 HECTD4 TM9SF3 PHF24 SYNCRIP SPTLC2 USF1 LRRTM4 CCDC198 UHMK1 PLCXD3 DCTN2 SLC38A2 TFAP2B RPRD1A EFNB3
HCFC2 GSK3B NLGN3 GNS TIAM1 B4GALT1 ATP10D BCL11A TLCD3A DLC1 TBX5 DAB2 HSPB8 PLCG1 NAV1 RRM2B C1orf174 ABL2 ASXL2 ATXN7L3B ZFYVE26 SF3B2 RAB3GAP2 SP3 ACSL1
RHOQ TRIM3 DRAP1 WWC3 TPD52 ZNF609 NIPBL RAI1 FZD5 LDLRAD4 SOS2 CNTN2 SASH1 RAB5B DICER1 CLDN10 CACNA1E CSTF1 WSCD1 KCNK10 ABHD12 ARL8A MTDH PDE6A RASGRF1
NECAB1 FYTTD1 NUP62CL MAP3K2 OSER1 SLC6A17 BACH2 TSPAN2 CDH2 HNRNPA3 ZFAND3 SYT11 SLC23A2 ROBO2 DDX31 ZNF532 SCN4A ARHGEF33 SPRY4 PTPN14 NEUROD2 SAMD4B SRSF1 RBM25 STAG2
REM2 ATAD2B WAC CNNM1 HSPA13 PAX6 ZBTB41 GJA3 ESRRG SNX9 SIKE1 CC2D1B CAMSAP2 UBE2K ZIC4 HIVEP2 LGI2 U2SURP QKI SGCD TUFT1 CD200 SMAD7 ZFAND5 ONECUT2
PRKCA CEP68 CHD7 NCBP1 GRIA4 CEP85L AK3 XIAP TMEM245 ESR1 MTMR9 SAP30L STAMBP NFIA UBXN7 OSBPL8 FRAS1 ATG7 GRSF1 ERG ZNF106 SETBP1 CRTAP PDE4D RAB3B
FBXL7 CALU TNRC6B NUFIP2 VAX1 RASSF8 DTX4 DIXDC1 VPS53 CYP26B1 HOOK3 SP1 MYEF2

Link: http://www.targetscan.org/cgi-bin/targetscan/vert_70/targetscan.cgi?mirg=hsa-miR-548b-3p
